Autosomal recessive spastic paraplegia type 39 ORPHA:139480
Homo sapiens, Enrichr library Orphanet Augmented 2021

Set type: genes associated with a disease
Resource: http://www.orphadata.org/

Genes (101):
RAVER1, NDOR1, PRKCSH, MED25, PITPNM1, SYMPK, NUCB1, WDR81, MED16, CIC, MYO9B, NR1H2, SIRT6, TEKTIP1, SELENOO, DGKQ, ZNF865, CLPTM1, WDR24, ZBTB17, SCYL1, INTS1, FZR1, HDAC10, AP2A1,
PPP1R12C, PNPLA6, GRINA, DNM2, RPS6KA4, TSC22D4, ZGPAT, UBALD1, XAB2, ARHGEF18, STK11IP, OGDH, CPSF1, MINK1, NCLN, SIPA1, ATP13A1, VPS18, DGKZ, ABCD1, CAPN15, ARFGAP1, PPP6R1, PTPN23, TBC1D17,
PLEKHM2, ARSA, SLC75A1, ATG2A, ABHD16B, CLCN7, PIP5K1C, TMEM259, MAP2K2, MAP1S, ABHD8, LMF2, HGS, GLI4, BTBD2, GNB2, ANAPC2, EML3, CSNK1G2, PLEC, MAN2B1, REXO1, POLRMT, TESK1, TFE3,
ZC3H3, SDF4, NEURL4, GAK, FBXW5, ZNF513, MAP3K11, OGFR, DCAF15, GRK2, FAAP100, PKN1, SLC38A10, STARD3, SBNO2, PCNX3, SBF1, LZTR1, IRF2BP1, SCAF1, PPP1R9B, FKBP8, ATP13A2, ARHGDIA, ARAP1,
FLII
